# RXRG (retinoid X receptor gamma)

Organism: Homo sapiens
Source: ChEA3 tissue library, endocrine glands
Content: genes co-expressed with the factor in samples of this tissue

Co-expressed genes (300):
HPN, PRR15, GLT1D1, UBE2QL1, NPC2, ASPNAT, CITED1, CTSH, SERPINA1, TMT1B, INHBB, HEY2, HPCAL4, REN, LGALS3, RAB27A, DHRS3, NAB2, LPAR5, MXRA8, ETV4, CHST2, RTL4, FYN, ERFE,
IGFBP6, ST3GAL5, TGFA, SSTR3, SLC22A31, CYSLTR2, CRYGN, SHROOM4, RPS4X, PLA2G12B, AGR2, RP11-216L13.16, S100A1, KCNK5, COL8A2, CFI, S100A13, WDR86, NOD1, TMC6, SPRY1, TNFSF13, TSC22D1, ORMDL3, LMO3,
NELL2, CDH3, ECRG4, C1orf115, SEMA3F, STING1, CLDN2, PTK2B, SLIT1, FUCA1, FRMD3, DTX4, PRDM1, OR4D10, STK32A, PROS1, KLHDC8A, TMEM278, FAM20A, PTCHD3P2, NIPAL3, VWA1, GGCT, RASD2, FOXI2,
MPZL2, TPT1, SFTA3, TACSTD2, PKP4, APLP2, AQP1, LAD1, TRDC, NMB, RAB25, S100A5, ELOCP20, PLXNC1, HLA-DMB, IGSF8, ICAM5, VASN, TCERG1L, PRR29, PTK7, PCP4L1, SNX25, ENTPD1, PDLIM4,
CLDN16, BHLHE41, MAL, OR51E1, OBP2B, CARNS1, RP11-302F12.1, ZBTB42, FOXQ1, UNC5B, TMEM243, SUSD2, APLNR, RNF146, HCN4, EFHD2, TRPC5, TRDJ2, KLK10, SCX, GALNT12, ACVR1, CLU, B3GAT1, SYTL1,
EPS8, ICAM1, TMPRSS6, DUOXA1, PGAP3, PPP1R7, RTL5, DAPL1, KLK12, HIP1, AP1M2, ANXA1, EVPL, SNX1, BMERB1, TRAK2, CPVL, RSPO4, TSTD1, EPHB3, CHI3L2, TMC4, ELMO3, CERS4, TENM1,
ZNF319, PLEKHA4, PDE5A, C1QTNF5, PSMC1P5, PAK1, SYNDIG1L, FOXP4, MSN, PBXIP1, CYBA, COXFA4L2, GJB3, LOC401913, C1orf116, COX4I2, GRB7, GALNT7, KLK11, SLC22A17, STXBP6, CHI3L1, UBTFL6, GABRB2, F11R,
FBN3, ERP27, CDK5RAP2, PALM, TPPP3, GGT1, IKZF2, SELENOW, CD207, TIMP1, TMEM98, AC012314.1, AC012314.2, AC012314.3, AC012314.4, AC012314.5, AC012314.6, VSIG2, RPL12, SFTPA1, ARNT2, GPR27, MARCKSL1, WARS1P1, ITGB4,
LRP4, LTBP3, NKX2-1, TNFRSF8, NRP2, LGALS7B, GJA4, ZHX2, PPL, SLC25A47P1, KIF22, SCGB3A1, S100A4, CXCL17, ECM1, VSTM4, RAB34, INPP5K, SYTL5, KLK7, MRGPRE, MAGEF1, FSCN1P1, DAPK2, HDAC1,
SSBP4, CLDN3, STIM1, NYNRIN, FAM171A2, SLC27A6, CX3CR1, CTXND1, BDH2, SSH3, RAMP2, RIPPLY1, HNRNPUL2, ST6GAL2, C17orf107, RNF128, HS6ST2, PCDH1, PLPP3, TM4SF4, TMED3, CD164L2, ISLR, RNF224, SALL1,
UBXN10, ADGRE5, LSR, ATP11A, ITGB7, TMEM108, TMEM43, PTP4A3, ANKS6, MFSD6L, NECTIN4, NPW, ADK, MUC15, UACA, MAOA, RASGRF1, AC072052.7, TESC, CDH22, NAV2, ARMCX3, DOCK9, NHERF2, ENTPD2,
PPEF1, CHPT1, NINJ1, LCN12, PCSK2, DUSP6, PLAAT3, FAM43A, CX3CL1, COMP, SERGEF, AL365273.1, OR4D6, RHOBTB2, C4B_2, ARSD, PPP1R21, ERBB2, RHOU, PDZRN4, RAP1AP, CRIP2, SIGIRR, JCAD, CAMK2N1
